Organism: Homo sapiens
Source: Harmonizome dataset CCLE Cell Line Gene CNV Profiles (part 2 of 2)
Set type: cell line
Association: gene-cell line associations by copy number variation of gene across cell lines
Measurement: copy number variation by microarray

Low copy number, continued:
PRR15L, MRPL45P2, MYL4, WNT3, RPRML, MIR5089, SP6, WNT9B, TBKBP1, NPEPPS, KPNB1, GOSR2, SP2, SCRN2, LRRC46, MRPL10, TBX21, ZNF254, METTL17, HNF1A-AS1, HNF1A, MIR4700, UNC119B, MLEC, SCPEP1,
COIL, MIR3614, MTVR2, TRIM25, AKAP1, RNF126P1, PPM1E, GDPD1, SMG8, MIR4729, SEPTIN4, MTMR4, MIR454, MIR301A, PRR11, SKA2, RAD51C, SETBP1, CDH3, CDH1, RRP12, MYLK4, XYLT2, ABCC3, NXPH3,
ITGA3, TTLL6, NGFR, MIR4498, MIR4637, OTULINL, ANKH, LOC100130744, CPQ, MAP1LC3B2, LINC00173, FBXO21, NOS1, PEBP1, RFC5, WSB2, SUDS3, CAMKK2, TBC1D3P2, EFCAB3, METTL2A, TLK2, INTS2, RIMS2, SSH1,
COQ5, TBC1D3P1-DHX40P1, TUBD1, TMEM100, PCTP, VIRMA, FBXW8, FAM13B, MYOT, PKD2L2, NPY6RP, HNRNPA0, SPRING1, VSIG10, CERK, GRAMD4, LOC728739, PWP1, PRDM4, ASCL4, WSCD2, KIF2B, ADGRE3, CDC27, DPYS,
EFCAB13, ITGB3, KLHL3, MIR874, SPPL3, OASL, MIR620, MAP2K3, CABP1, SPMAP1, MIR4727, SNORA21, CWC25, FBXO47, LRRC37A11P, PIP4K2B, PSMB3, RPSA2, APOBEC3A_B, C17orf67, DGKE, TEX14, NOG, PPM1D, DNAH1,
HAUS7, PBRM1, GDF6, OTULIN, MED13, RNFT2, LINC00934, CACNA1G, P2RX4, TMEM233, CELSR1, ANAPC5, HEXIM1, HEXIM2, MAP3K14, GFAP, DNAAF19, SPATA32, MAP3K14-AS1, C1QL1, FMNL1, GJC1, KIF18B, ARHGAP27, HIGD1B,
ADAM11, EFTUD2, HLF, MMD, STXBP4, COX11, TECR, TENM2, PPY, CD300LG, MPP2, ITGA2B, FAM215A, MPP3, TMEM101, NAGS, SOST, DUSP3, CFAP97D1, DHX8, ETV4, MIR4726, MIR4734, PCGF2, GPR179,
MRPL45, MLLT6, LASP1NB, RPL23, CISD3, LOC100131347, MECP2, CUEDC1, MRPS23, DYNLL2, VEZF1, SRSF1, YPEL2, HSF5, TRIM37, OR4D1, OR4D2, MSX2P1, SUPT4H1, TSPOAP1-AS1, MIR142, MIR4736, CCDC60, LPO, LINC02089,
ARF2P, LINC02210, TIMM22, BRIP1, SPOP, MORN3, ACBD4, FZD2, MEIOC, CCDC43, TOM1L1, CFAP418-AS1, OSBPL7, HDAC5, G6PC3, LSM12, MAGEA1, ZNF275, UBTF, PYY, MIR2117, GRN, GPATCH8, TMUB2, SLC25A39,
RUNDC3A, ATXN7L3, FAM171A2, MEOX1, HROB, ASB16-AS1, ASB16, MIR3202-2, MIR3202-1, ARL4D, MIR718, IRAK1, L1CAM, EPOP, SOCS7, MIR4482, GSTO1, MIR609, MIR936, COL17A1, SFR1, SLK, CFAP58, EPX, MKS1,
RNF43, MLXIP, ZNF652, BAP1, PHF7, GCN1, BCL7A, PSMD9, P2RX7, MPO, TSPOAP1, ANKFN1, STH, MIR21, FLJ40288, CXCL14, DCANP1, TIFAB, MACROH2A1, LINC02900, SMAD5-AS1, LOC389332, VTRNA2-1, SMAD5, SLC10A3,
ATP6AP1, C5orf24, GDI1, FAM50A, CAMLG, LAGE3, PLXNA3, DDX46, SAR1B, XTBD1, SEC24A, CFAP43, SETD1B, LINC01089, HPD, RHOF, TMEM120B, ORAI1, BTNL8, NMT1, DCAKD, DBF4B, EDC4, NRN1L, ENKD1,
C16orf86, SLC12A4, DPEP3, CTRL, PSMB10, LCAT, THAP11, NUTF2, MIR3661, NFATC3, ESRP2, CLIP1, CLIP1-AS1, CCDC62, HCAR3, HCAR1, DENR, HIP1R, VPS37B, IL31, VPS33A, ABCB9, DIABLO, B3GNT4, HCAR2,
SNORA70, RPL10, DNASE1L1, TAFAZZIN, BRCC3, MTCP1, CMC4, FUNDC2, RAB39B, C12orf43, MED13L, PIPSL, SLC35G1, PSKH1, BTNL3, ACD, PARD6A, SLC4A1, HNF1B, TMEM187, BGN, FRA10AC1, MARK2P9, MARCHF5, IL9,
LECT2, CYP2C8, PLCE1-AS1, STN1, CYP26A1, CYP26C1, CEP55, HSF4, MATCAP1, NOL3, FBXL8, EXOC3L1, TBC1D12, HHEX, FBXL9P, TMEM208, ELMO3, E2F4, MIR328, FHOD1, SLC9A5, LOC100134317, PLEKHG4, TPPP3, CIAO2B,
TERB1, DYNC1LI2, NAE1, CES4A, CA7, PDP2, CDH16, RRAD, KCTD19, LRRC36, KCNIP1, SNORD115-4, TNKS2, NUDT9P1, PPP1R3C, FGFBP3, CMKLR1, MAPT-IT1, HSD11B2, AGRP, ZDHHC1, BTAF1, MIR3183, CPEB3, RIPOR1,
SNORD115-6, IDS, NEUROG1, SLC25A48, PITX1, PCGF5, TGFBI, UBE2B, CDKL3, CATSPER3, MIR4461, TXNDC15, PCBD2, SKP1, CTAG2, RPP30, RNF34, ARGFXP2, RHOT1, ANKRD1, SLFN14, PEX12, SNORD7, NOC3L, GFOD2,
PLEKHM1, PLA2G15, DPEP2, CHRAC1, CENPT, TMEM98, MIR632, C17orf75, NLE1, RAD51D, FNDC8, SLC35G3, CARMIL2, UNC45B, ADRA2A, DUSP14, SLFN12L, RPL13AP6, C17orf78, DDX52, MIR4680, BBIP1, PDCD4-AS1, LHX1, ADD3-AS1,
SMNDC1, ADD3, ZCCHC8, RSRC2, LRRC43, KNTC1, CES3, SMIM9, CLIC2, HECTD2, ZFP92, NBR1, CCDC200, TMEM106A, CDH5, LINC00920, BEAN1, KCNQ3, SSR4, PDZD4, HCFC1, AVPR2, NAA10, RENBP, ARHGAP4,
LASP1, CALHM3, NEURL1, SH3PXD2A-AS1, NBR2, MIR105-2, MIR105-1, MIR767, EXOC6, TAF5, HELLS, TRADD, B3GNT9, DHRS11, MRM1, LINC00665, ZNHIT3, PHAF1, MIR1307, PIGW, ATP5MK, CBFB, GGNBP2, PDS5A, LOC401127,
LIAS, UGDH, CFAP251, SRRM4, PSMD11, CDK5R1, LOC644172, SPPL2C, ATP6V0D1, TSPAN33, SMO, SNORD115-7, LOC407835, TPI1P2, TNPO3, LOC340074, TK2, FAM20A, TCF7, SLC7A6, OXR1, G6PD, FAM3A, IKBKG, SNORA56,
SNORA36A, MIR664B, TANC1, CHRNA9, LOC344967, PTRH2, ABTB3, CLTC, YWHAEP7, BLNK, AP2B1, ACSM6, ENTPD1, CC2D2B, LCOR, DDX28, RANBP10, TSNAXIP1, PPP2CA, CCL2, CCL11, CCL8, SHISA3, ZNF207, ZNF830,
LIG3, CCT6B, RFFL, RAD51L3-RFFL, TEX26, LOC440434, TMEM132E-DT, SYNRG, UCHL1, PHOX2B, DCAF4L1, SLC30A9, XPNPEP1, PDCD4, NSUN7, MIR2909, SMC3, DUSP5, OPN1LW, SHOC2, SLFN5, CCL16, CCL23, LYZL6, CCL5,
HEATR9, CCL15, CCL18, CCL3, GAS2L2, MMP28, PGBDF, RASL10B, TAF15, TRIO, AGO2, NDUFB8, HIF1AN, WNT8B, SLF2, SEC31B, KAZALD1, TWNK, MRPL43, SFXN3, MIR608, PDZD7, LZTS2, SEMA4G, USP22,
ZNF253, IFIT5, STRIP2, LGI1, PTGES3L, IFI35, AARSD1, RND2, PTGES3L-AARSD1, VAT1, RPL27, G6PC1, TREX2, SLC7A6OS, SUZ12, CTCF, FLJ37201, LINC00865, KIF20B, OCIAD2, CMTM2, CMTM3, SH3GL1P1, CKLF, CMTM1,
CMTM4, CKLF-CMTM1, LRRC37B, FRAT1, DUSP9, FRAT2, IDH3G, PLXNB3, SRPK3, PNCK, SLC6A8, BCAP31, OPALIN, ABCD1, LINC00910, CES2, SRCIN1, TMEM33, SNRNP48, RFC1, RPL9, WDR19, LINC00502, AHCYL2, KCNIP2-AS1,
KCNIP2, HPS6, MIR3158-1, MIR3158-2, OGA, FGF8, NPM3, GABRQ, CYP2C19, POLL, FBXW4, DPCD, MIR4722, GAS7, LBX1-AS1, LBX1, TLX1NB, TLX1, MAPT-AS1, TRPC7, EOLA1-DT, EOLA1, MAGEA8, DSP, SMPD3,
BEND4, CCNJ, MIR4802, DKC1, JADE2, KDM2B, RHOH, HTR7, DNTT, KLF3-AS1, TCTN3, KLHL5, KLF3, TLR10, TLR6, MIR574, FAM114A1, MIR3157, SNORA12, CHUK, BLOC1S2, DUS2, CWF19L1, OLMALINC, SCD,
ZNF506, ZNF518A, TSPAN14, CCL7, AA06, SPACA3, TMEM132E, CCL4, TEFM, DPRXP4, MYO1D, ADAP2, AATF, EMD, SLFN11, PTK2, RDM1, CCL14, CCL15-CCL14, PTTG2, MIR4801, MIR107, SLC16A12, ZNF93, PSME3,
RUNDC1, AOC2, BECN1, RAMP2-AS1, AOC3, AOC4P, RAMP2, VPS25, WNK4, LINC00671, COA3, CNTD1, HECTD2-AS1, ARHGAP19, SLIT1-AS1, CCNQ, PANK1, SLC10A4, CYP2C9, GUF1, YIPF7, FBXL21P, ARHGAP23, KLB, ERLIN1,
CUTC, NKX2-3, CYP2C18, SLC25A28, RBP4, CETN2, FFAR4, CTU2, SMIM14, UGDH-AS1, BTRC, MAPT, TMEM185A, MIR2114, EOLA2-DT, FRYL, ZFP90, SETD3, GAB3, TBC1D22A, C5orf15, RHBDL3, NIPAL1, ENTPD7, TLR1,
COX15, SORBS1, MIR346, PLCD3, PKD2L1, TM9SF3, FATE1, CLEC18C, MIR4733, MPP1, RNF135, ATAD5, TEX28, OPN1MW, OPN1MW2, SLFN12, TKTL1, CDH11, PGM2, RELL1, MINAR2, NT5C2, F8, IFIT1, IFIT1B,
CNNM1, GOT1, COMMD8, SLIT2-IT1, R3HCC1L, MIR1287, MIR4685, HPS1, SLAIN2, UTP6, COPRS, PDE6C, OCIAD1, CPN1, MIR218-1, GNPDA2, NQO1, NOB1, MIR1538, DNMBP-AS1, FMR1, FMR1-AS1, NOLC1, PPRC1, LDB1,
MAGEA3, PITX3, ELOVL3, MIR452, MAGEA4, CIT, MIR146B, CWH43, GPIHBP1, MAGEA11, EOLA2, SNORD115-8, IFIT3, ALDH18A1, NFXL1, TESC, PDLIM4, MIR3936, SLC22A4, IL3, P4HA2, MIR378D1, EZH1, TUBG1, PSMC3IP,
COASY, MLX, CNTNAP1, PLEKHH3, CCR10, TUBG2, NAGLU, HSD17B1, N4BP2, VDAC1, IL13, HSPA4, ZCCHC10, SOWAHA, UQCRQ, GDF9, SHROOM1, LEAP2, MIR1289-2, IL4, CCNI2, SEPTIN8, CCL13, CCL1, CNGA1,
PDLIM1, JAKMIP1, DDX19B, MTM1, MTMR1, HMGB3, VMA21, GPR50, MIR4330, CNGA2, IFIT2, SLFN13, UBE2K, LINC00858, GHITM, GPR15LG, LRIT2, LRIT1, CDHR1, AS3MT, CYP17A1, ACTR1A, PAX2, CRIPAK, VPS4A,
TMED6, NIP7, COG8, PDF, TERF2, PACRGL, GABRA4, ARAP2, PYROXD2, PRMT7, LOC100129917, NICOL1, ASPNAT, CHCHD3, TACC3, TMEM129, SLBP, FAM53A, NFAT5, MIR3936HG, RNF212, TMED11P, FMR1NB, ABCC2, IDE,
GSTO2, MAGEA12, MAGEA10, ARMH3, NFKB2, PSD, FBXL15, KIF11, C10orf95-AS1, C10orf95, CUEDC2, SLC68A1, NRN1, CDH8, SMIM20, CORIN, ZNF438, EXOSC6, CSF2, ACSL6, SMG1P7, ATP10D, IL5, RAD50, RETREG3,
MIR5010, AFF4, KIF3A, SLC75A1, SH3BP2, LOC285484, LOC100506083, DDX19A, FCSK, ST3GAL2, MIR140, SNORD111, SNORD111B, COG4, SF3B3, MIR193A, MIR4725, MIR365B, NSF, APBB2, MIR4275, CCSER2, GABRG1, GRID1, BORCS7-ASMT,
BORCS7, VBP1, CNNM2, SUFU, LOC100130872, SPON2, GRID1-AS1, ATP5ME, MYL5, SLC49A3, MXD4, HAUS3, MIR4800, GOLGA7B, MARVELD1, CRTAC1, ANKRD2, C10orf62, PCGF3, UBTD1, MIR943, FAM217A, NWD2, FAM50B, ATP2B3,
CRMP1, CYB5B, RGR, SLITRK4, MIR1972-2, MIR1972-1, DNMBP, LOC100505912, MAGEA5P, LOC100533997, GABRE, PIEZO1, MIR4679-1, MIR4679-2, LRPAP1, HGFAC, PPP1R3G, LOC100133461, HTT-AS, MIR3691, ADAMTS19, SOD3, ZFP1, MIR573, ANAPC4,
SLC34A2, SEPSECS, LINC01097, LINC01096, NKX3-2, MIR5091, RBPJ, ZNRF1, MLKL, CCDC85C, CCNK, LDHD, LINC00922, AARS1, ZAR1, IRF1, ATP6V0A1, PIK3AP1, HULC, NOP14-AS1, NOP14, SLC35B3, C1QTNF7, FAM135B, CD99L2,
CPEB2, GABRA2, MARVELD3, ZNF821, TAT, IST1, ATXN1L, SNORA70D, PHLPP2, SNORD71, GRK4, PSMD7, LINC01600, CHTF8, HAS3, SPANXB1, USP17L30, USP17L21, USP17L28, USP17L22, USP17L20, USP17L5, USP17L29, USP17L26, USP17L27,
USP17L24, USP17L25, USP17L19, USP17L17, USP17L15, USP17L13, USP17L12, USP17L11, USP17L10, USP17L18, USP17L9P, USP17L6P, ZNF876P, ZNF141, ARL3, SFXN2, COX7B2, ATP8A1, IL34, ADRA2C, UVSSA, MAEA, SNTB2, POLN, SH2D4B,
MIR548I2, AVPI1, MORN4, EXOSC1, PGAM1, PI4K2A, HOGA1, ZDHHC16, LETM1, NELFA, SCARNA22, ECI2, PRP4K, GABARAPL2, CHST4, ZNF19, ZNF23, LINC00955, TBC1D3H, LINC01630, GBF1, CSAG1, CHST5, MIR4719, CLRN2,
TAOK3, MED28, FOXQ1, FOXF2, LAP3, RGS12, HINT1, LYRM7, PASD1, PI4K2B, SEPSECS-DT, DOK7, RPP40, CLEC18A, ABCA11P, SEL1L3, ZCCHC4, WAPL, BOD1L1, RFWD3, FA2H, LINC01085, PART1, UBL4A, DEPDC1B,
MMS19, ADD1, TNIP2, CD38, ZBED11, CC2D2A, SPANXN4, FNIP1, LOC100506172, DHX15, PRRG3, HCCAT5, UBE2NL, MIR4724, CPEB2-DT, CTBP1-DT, SSR1, AP1G1, UTP4, TAPT1, FGFBP2, FGFBP1, TAPT1-AS1, TUBB2B, PGCKA1,
LINC01011, TUBB2A, LOC100507194, NQO2, HTATSF1P2, BPHL, RIPK1, MAGEC2, LDOC1, SPANXC, ZNF732, CDR1, LINC00632, SOX3, TRIM8, MTSS2, MIR572, HS3ST1, RIOK1, RREB1, CAGE1, PDE6B, SFRP5, ZFYVE27, CMTR2,
DCAF16, DRD5, LY86, MIR3138, FGFR3, CCKAR, LYAR, OTOP1, TMEM128, ZBTB49, TEX56P, LOC650293, HMX1, TERF2IP, KARS1, ZNF721, ADAT1, SLC22A5, VMP1, SLITRK2, MIR548I4, MIR506, MIR514B, MIR507, MIR508,
MIR890, MIR891A, MIR891B, MIR888, MIR510, MIR509-2, MIR509-1, MIR509-3, ADGRA3, QDPR, FAS-AS1, FAS, MYOF, LINC01587, HTRA3, TRMT44, TBC1D19, TSPY8, TSPY1, TTTY20, STIM2, SNORD61, PIGG, MON1B, CDYL,
MSX1, CARINH, FAM193A, TMEM156, ARHGAP19-SLIT1, TXK, BST1, FBXL5, GBA3, TMEM170A, MINPP1, SORCS2, RBM20, GLG1, TANGO6, RNF4, MIR4645, SERPINB9, SERPINB9P1, SERPINB6, KCNIP4-IT1, MAGEC3, WBP1L, TBC1D1, MIR548D2,
MIR548AA2, FLJ36777, GRPEL1, TADA2B, LOC100129931, CFAP184, MIR4454, MRFAP1L1, BLOC1S4, LOC93622, S100P, MRFAP1, KIAA0232, FAM197Y2, FAM197Y5, NCAPG, LIPN, MIR4274, WDR1, NSD2, FGFRL1, IDUA, SLC26A1, SKAP1, MIR892A,
MIR892B, GABRB1, TADA2A, LIPF, RBM47, ANKRD22, ACTA2, ACOX3, CHSY3, STAMBPL1, GAK, MSANTD1, LINC00907, ARHGEF6, BRS3, CD40LG, MIR934, HTATSF1, LINC01088, FHL1, MAP7D3, ADGRG4, OPN4, LGI2, WDR59,
CTRB2, CTRB1, GPR101, RBMX, PDXDC2P-NPIPB14P, NUDT7, LIPJ, CYTL1, SH3PXD2A, WWP2, PSKH2, VAC14-AS1, MTHFSD, FOXC2, FLJ30679, GLUD1, FAM25A, CA1, CA3, CA2, CA13, MTPAP, CLEC3A, FAM184B, IRF4,
DHODH, CFAP99, DHRS7B, MAN2B2, FSTL4, LIPM, RIPPLY1, MIR4798, RAPGEF6, NSG1, STX18, BMP6, ZNF276, LOC400558, SPATA2L, SLC22A31, CDH15, VPS9D1-AS1, SPATA33, VPS9D1, CHMP1A, CDK10, HSP90AB2P, DPEP1, MIR514A3,
MIR514A2, TLL2, SPANXN3, TMEM231, SERPINB1, FAM86EP, CDC42SE2, SNORD115-5, SNORD115-9, SNORD115-12, PLCE1, CRHR1, HTT, LINC00892, MMGT1, SLC9A6, LOC100506207, ZIC3, SYCE1L, CYBA, IL17C, MVD, ESX1, LINC00304, TBC1D14,
HUS1B, FOXL1, SNCG, ADIRF, MMRN2, MAP3K8, LYZL2, PBDC1, PPARGC1A, JCAD, PMFBP1, LOC146513, FOXF1, RAB11FIP4, CFDP1, PKD1L3, ZNF518B, ADAMTS18, MAGEC1, GRXCR1, MIR320D2, CXorf66, MIR505, SRD5A1P1, CES1P1,
PXDC1, TBC1D8B, RADX, FGF13, LOXL4, CCDC149, SNAI3, GPR78, SNORD68, MAGEA6, LINC00917, WRNIP1, LY86-AS1, AFAP1-AS1, SNORD115-10, MAP1LC3B, CT45A6, MIR5189, ZFPM1, FABP5, PMP2, FABP12, FABP4, FABP9, FANCA,
ACSF3, LYRM4, RAB28, PCDH7, SPOCK1, ANKRD36B, SMIM10L2A, ZNF449, INTS6L, AGAP11, VAC14, SPANXN2, MAGEE1, MIR384, MAGEE2, TTC3P1, SPANXN1, OMG, EVI2B, EVI2A, KANSL1, PSMD10, COL4A5, PRPS1, DNAAF6,
RBM41, MORC4, ZFYVE28, SDR42E1, PNMA3, SPANXD, NATD1, PWWP3B, F13A1, CLDN2, RNF128, CDT1, APRT, MIR504, FGF13-AS1, UBE2Q2P16, CPZ, MAF, ZNF778, EVC, SNORD109A, SNORD109B, TXNL4B, BEX5, NXF4,
GPRASP2, TCEAL6, CA10, REXO1L1P, CPLX1, C16orf95, VGLL1, SAGE1, ZNF469, GMDS-DT, SLC10A5, ZFAND1, IMPA1, SNORA35, MIR1912, MIR1911, MIR1298, MIR448, MIR764, MIR1264, IL13RA2, LUZP4, CNTNAP4, SPG7, ZCCHC18,
LOC286437, FAM199X, SLC25A53, H2BW2, DYNLRB2, RNLS, VAT1L, ETDB, BMPR1A, FENDRR, FGF16, MIR3680-1, MIR3680-2, TEX13B, IRS4, TSC22D3, VSIG1, TRPC5OS, HSD17B2, MIR604, MIR938, TMEM11, PABPN1L, TRAPPC2L, COL26A1,
SNAI3-AS1, CPNE7, AFAP1, PNMA5, ARMCX1, LINC00630, ARMCX5, TMSB15A, GPRASP1, ZMAT1, ARMCX5-GPRASP2, GPRASP3, RAB40AL, TSPY4, TSPY3, SNX16, CHMP4C, SLIT2, ZC3H18, ZDHHC9, RAB33A, ZNF75D, CH25H, CT55, SMIM10L2B,
LOC100129617, PAPSS2, LIMCH1, COL4A6, COL22A1, ALG13, MCF2, PSAPL1, TAF7L, RPL36A-HNRNPH2, ARMCX4, HNRNPH2, TIMM8A, BTK, RPL36A, GLA, XKRX, NOX1, CSTF2, TMEM175, DGKQ, RNF166, KCNE5, NXT2, CALB2,
SRPX2, LOC100287036, MIR514A1, STX18-AS1, NSDHL, SH3TC1, ARMCX2, TCEAL2, FSTL5, SPIRE2, TUBB3, MC1R, MYO19, CENPBD1P, TCF25, DEF8, TENT5D, PCDHA11, SRP54, BCAR1, UTP14A, XPNPEP2, SASH3, GPR119, SLC25A14,
RBMX2, ZNF280C, AIFM1, MIR18B, MIR92A2, MIR106A, MIR363, MIR20B, MIR19B2, CCDC160, PHF6, MIR450A1, MIR450A2, MIR424, MIR503, MIR450B, MIR542, MIR503HG, PLAC1, LINC00629, EXOC2, SMIM10, RTL8B, RTL8A, RTL8C,
ZCCHC14, CLNK, PRDM7, MIR4329, GUCY2F, SERTM2, ATG4A, NUP62CL, CAPN6, SORCS1, JPH3, F9, CA5A, LIPA, TRMT2B, TMEM35A, CENPI, LCORL, ENOX2, OR13H1, TFDP3, USP26, GPC4, ZEB1-AS1, MBNL1-AS1,
TSPAN6, SYTL4, TNMD, ARMCX6, ARMCX3, SLC6A14, AGTR2, CT83, AFG3L1P, ARHGAP12, LDB3, RBMXL3, PLS3, SH3BGRL, MIR4720, CMC2, CENPN, BCORL1, APLN, MIR548M, HPRT1, P2RY10, MIR4328, PABIR3, HSBP1,
MOSPD1, PABIR2, KIF5B, LDB2, CTBP1, EVC2, TGIF2LX, MIR548Q, AMOT, RTL9, CRIPTO3, DCX, TRPC5, CCDC7, PROM1, SLC7A5, KLLN, ARHGAP36, IGSF1, HS6ST2-AS1, SATL1, UBE2DNL, ITPRIP, SLIT1, PCDH19,
CALHM1, NXF5, MIR1277, URAHP, GAS8-AS1, DRC4, CHST6, ATMIN, KSR2, GCSH, KLHL36, ELF4, ATAD1, POU3F4, SNORD96B, AMMECR1, KLHDC4, HSDL1, DNAAF1, NAP1L3, ATP11C, MLYCD, DRP2, NRK, SERPINA7,
TBC1D3C, STK26, RAP2C, HP, HPR, POF1B, ZNF711, ACSL4, HIC2, TMLHE, CPXCR1, LIPK, ZCCHC12, SLC25A5-AS1, PGRMC1, SLC25A5, IL13RA1, BRWD3, UPF3B, RNF113A, NKAP, SOWAHD, RPL39, SNORA69, CT45A5,
HMGN5, GAN, WFDC1, EPC1, MIR1910, CLMB, MIR3182, C16orf46, PRR32, SMARCA1, ITM2A, GPR174, PAQR9, LOC100507389, FLNA, ZDHHC7, CIBAR2, CYLC1, MIR5093, SORCS3, NF1, HDX, GALNS, DTHD1, CFL1P1,
GOLGA2P7, LOC440300, MPHOSPH6, FAM133A, TEX13A, ARL13A, CBFA2T3, TRPC1, GPC3, MBNL3, LOC100289361, BCO1, TMEM255A, ZBTB33, NKAPP1, ITGB1, RPL13, LOC643486, LONRF3, LRRC37A4P, MIR766, STEEP1, UBE2A, NDUFA1, RHOXF1,
GINS2, EMC8, MEAK7, COTL1, TMEM14EP, LOC400548, CHST2, KCNG4, LINC00311, LOC727710, LAMP2, LHFPL1, MID2, CHRDL1, TRAPPC9, MBTPS1, ZEB1, KLHL4, SIAH2, PLS1, ERICH6, DBNDD1, CCL4L1, CCL4L2, ATP1B4,
KLHL13, WDR44, OSGIN1, AKAP14, SEPTIN6, NKRF, TM4SF18, TM4SF1, MAMLD1, WWTR1-AS1, SHLD2, TM4SF4, PCDHA10, KCTD8, SLC9A9-AS1, TSC22D2, SERP1, EIF2A, CCNL1, DCAF12L1, TBX22, DIPK2A, CRISPLD2, KIAA0513, HLTF,
HLTF-AS1, GYG1, HPS3, CP, MIR3978, AFF2, CLRN1, FRMD7, APOOL, U2SURP, BICD1, KIAA1210, DOCK11, PCDHA9, ANKUB1, COMMD2, CT47A7, CT47A4, CT47A3, CT47A2, CT47A1, CT47A9, CT47A8, GLUD2, CT47B1,
CT47A6, CT47A5, CT47A12, CT47A11, CT47A10, LOC646903, MIR1208, PFN2, MIR551B, MGAM, SLC66A1LP, ACTRT1, SOX14, AGTR1, CLDN18, PABPC5, TMEM191C, PTX3, CPA3, DBR1, PSMG4, A4GNT

Gene list: SKBR3
Human breast adenocarcinoma cell line; established from a caucasian female 43 years old. Morphology: epithelial-like. (BRENDA Tissue and Enzyme Source Ontology, BTO_0002419)
